GO term: extension of a leading process involved in cell motility in cerebral cortex radial glia guided migration
Species: Rattus norvegicus
Database: Gene Ontology annotations
Description: The rearrangements of the microtubule cytoskeleton that result in the extension of a leading process, where this process is involved in the movement of cells along radial glial cells.
Identifier: GO:0021816
Parent terms: is a modulation of microtubule cytoskeleton involved in cerebral cortex radial glia guided migration; is a pseudopodium assembly
Aspect: biological process
Evidence codes: IEA electronic annotation; ISO sequence orthology; ISS sequence or structural similarity

Genes annotated directly (1):
- Srgap2 (SLIT-ROBO Rho GTPase activating protein 2): involved in, ISS; IEA; ISO
